cone-rod dystrophy 16
Homo sapiens, GenCC gene-disease validity submissions

Identifier: MONDO:0013786

Genes (1):
- CFAP418 (cilia and flagella associated protein 418): moderate (autosomal recessive, Ambry Genetics); strong (autosomal recessive, Labcorp Genetics (formerly Invitae)) PMID:20301590 PMID:22177090; definitive (autosomal recessive, G2P) PMID:22177090 PMID:25113443
